Ehlers-Danlos syndrome periodontal type 2
Xenopus tropicalis, Alliance of Genome Resources disease annotations

An Ehlers-Danlos syndrome that has material basis in heterozygous mutation in the C1S gene on chromosome 12p13.

Identifier: DOID:0080987
Synonyms: EDSPD2
Parent terms: is a autosomal dominant disease; is a Ehlers-Danlos syndrome; is a periodontitis
Evidence codes: IEA electronic annotation

Associated genes (1):
- c1s (complement C1s): implicated via orthology, IEA based on C1S (Hsa)
